# fgfr2

Organism: Danio rerio
Source: FishEnrichr library GO Biological Process 2018
Set type: genes annotated to a Gene Ontology biological process

Genes (21):
- nipbla (NIPBL cohesin loading factor a)
- ppm1kb (protein phosphatase, Mg2+/Mn2+ dependent 1Kb)
- ahctf1 (AT-hook containing transcription factor 1)
- ap1m1 (adaptor related protein complex 1 subunit mu 1)
- utp25 (UTP25 small subunit processor component)
- myh11a (myosin, heavy chain 11a, smooth muscle)
- ezh2 (enhancer of zeste 2 polycomb repressive complex 2 subunit)
- mib1 (MIB E3 ubiquitin protein ligase 1)
- epas1b (endothelial PAS domain protein 1b)
- klf6a (KLF transcription factor 6a)
- dld (deltaD)
- mgaa (MAX dimerization protein MGA a)
- ap1m2 (adaptor related protein complex 1 subunit mu 2)
- tdgf1 (teratocarcinoma-derived growth factor 1)
- nup62l (nucleoporin 62 like)
- pdx1 (pancreatic and duodenal homeobox 1)
- sdc2 (syndecan 2)
- rnpc3 (RNA-binding region (RNP1, RRM) containing 3)
- pctp (phosphatidylcholine transfer protein)
- nipblb (NIPBL cohesin loading factor b)
- pitx2 (paired-like homeodomain 2)
